# acyl carrier activity

Organism: Rattus norvegicus
Source: Gene Ontology annotations
Aspect: molecular function
Evidence codes: IBA biological aspect of ancestor

Binding an acyl group and presenting it for processing or offloading to a cognate enzyme. Covalently binds the acyl group via a phosphopantetheine prosthetic group and mediates protein-protein interactions with the enzyme conferring specificity. The acyl carrier protein (ACP) presents substrates to enzymes involved in fatty acid biosynthesis or in polyketide secondary metabolite biosynthesis.

Genes annotated directly (2):
- ENSRNOG00000070521: enables, IBA
- Ndufab1 (NADH:ubiquinone oxidoreductase subunit AB1): enables, IBA

Identifier: GO:0000036
Synonyms: ACP phosphopantetheine attachment site binding involved in fatty acid biosynthetic process
Parent terms: is a ACP phosphopantetheine attachment site binding; is a phosphopantetheine-dependent carrier activity
